Gene list: Simpson-Golabi-Behmel syndrome
Species: Homo sapiens
Database: Enrichr library Rare Diseases AutoRIF ARCHS4 Predictions
Set type: genes associated with a disease
Resource: https://amp.pharm.mssm.edu/geneshot/

Genes (200):
ABCC1, ABCD1, ACADVL, ACO1, ACP2, ACSL1, AGPAT2, AKT1, AMPD3, ANO6, ANXA11, APH1A, APLP2, ARAP1, ARHGAP31, ARHGEF11, ARHGEF2, ATP13A3, B4GALT5, BCL3, BOK, CAPNS1, CCR5, CD151, CD68,
CD81, CEBPB, CHMP4B, CHPF2, CIDEC, CLPTM1, CREG1, CRTAP, CTSA, CTSB, CTSD, CTSL, CTSZ, CYFIP1, DENND5A, DGAT2, DRAM1, EHD1, EHD4, ELF4, ELL, EMILIN2, ENG, EPAS1, ERF,
FAM20C, FCGRT, FLII, FNDC3B, FOSL2, FURIN, G0S2, GAA, GNAI2, GNB2, GNS, GPAM, GPD1, GPR84, GRAMD1A, GRINA, GRN, GSN, H6PD, HDLBP, HELZ2, HEXB, HK2, ICAM1, IER3,
IFNGR2, IGF2R, IL13RA1, INF2, ISY1-RAB43, ITGB5, KHNYN, KIAA2013, LACTB, LAMB2, LAMP1, LASP1, LHFPL2, LILRB4, LRP1, LRP10, MAN2B1, MAPKAPK2, METRNL, MGAT1, MGAT4B, MMP14, MMP19, MOB3C, MOGS,
MSC, MYH9, MYO1C, MYO9B, NAGLU, NDST1, NECTIN2, NFE2L1, NFKB1, NFKB2, NIBAN2, NINJ1, NOTCH2, NR1H3, NUCB1, OGFR, P4HB, PACSIN2, PC, PFKFB3, PI4K2A, PICALM, PIM3, PLAUR, PLEKHM2,
PLEKHO2, PLOD1, PLXNB2, PLXND1, PNPLA2, PNPLA6, PPARD, PPIF, PRKCD, PSAP, PXDC1, RAB20, RAB35, RAB5C, RAB7B, RAPGEF1, RELB, RETSAT, RIPK1, RNF19B, RRAS, RRBP1, RXRA, SBNO2, SDF4,
SEC61A1, SIGLEC1, SIRPA, SLC12A4, SLC15A3, SLC16A3, SLC38A10, SLC39A7, SLC4A2, SNX33, SNX9, SOCS3, SPHK1, SPSB1, SQOR, SQSTM1, SRC, STK40, SUPT6H, SURF4, SZRD1, TAOK2, TBC1D2B, TBC1D9B, TFE3,
TGFBR2, TGOLN2, TICAM1, TLN1, TLR2, TMBIM1, TMEM127, TMEM63B, TNFAIP2, TNFRSF1A, TNIP1, TNS3, TOM1, TPD52L2, TRIM25, TRIP10, TSPAN4, UBTD1, UNC93B1, UPF1, VASP, WDR1, WDR81, ZC3H12A, ZDHHC5
